microRNA set: LOC100130987
Species: Homo sapiens
Database: miEAA, NPInter mature

microRNAs (3):
- hsa-miR-149-3p
- hsa-miR-331-3p
- hsa-miR-493-5p
